# Apolipoproteins B

Organism: Homo sapiens
Source: Enrichr library PhenGenI Association 2021
Set type: genes mapped to variants associated with a trait
Resource: https://www.ncbi.nlm.nih.gov/gap/phegeni

Genes (75):
ABCC4 BRIP1 C2CD5 CCBE1 CCDC71L CENPC CICP18 CNN2P10 COL19A1 DNAJA1P4 DNAJC13 DPYD DUSP22 EFNB2 EPHA4 FRK FRMPD4 GAPDHP42 HNRNPA1P4 HNRNPA1P50 HNRNPA1P57 HNRNPA1P67 HPR IFNGR1 KLHL14
LDHAL6FP LINC00550 LINC00907 LINC01010 LOC101927676 LOC101928140 LOC101928231 LOC644277 LRP1B MESTP4 MGAT4C MIR4660 MYO16 NACA2 NAMPT OLIG3 PABPC4L PDE1C PDE4D PES1P1 PLA2R1 PLCB1 POGK PPP1R3B PTBP2
PTPRK RALYL RAP2A RBFOX1 RBMS3-AS3 RNA5SP37 RNU6ATAC5P RPL12P34 RPL21P112 RPL41P5 RPS23P3 RPS26P51 SH3GL2 SLC25A26 SLC41A2 SLC8A1 STIM1 TMEM114 TRIM44 TRMT11 TRPM3 TSPAN5 TXNL4B ZDHHC14 ZNF385D
